BREAST PAIN FEMALE
Homo sapiens, DisGeNET, all sources

UMLS: C0553713
Class: Sign or Symptom

Score below 0.1, mostly text-mined (6):
ACR GLA IL1R1 CXCL8 IL13 TNF
